Microglial cell, Brain
Homo sapiens, CellMarker 2.0

Cell Ontology: CL:0000129
Papers: Evidence of inflammatory cell involvement in brain arteriovenous malformations. Neurosurgery 2008 (PMID 18825001) | A survey of human brain transcriptome diversity at the single cell level. Proceedings of the National Academy of Sciences of the United States of America 2015 (PMID 26060301) | Single-cell profiling of human gliomas reveals macrophage ontogeny as a basis for regional differences in macrophage activation in the tumor microenvironment. Genome biology 2017 (PMID 29262845) | Increased macrophages and changed brain endothelial cell gene expression in the frontal cortex of people with schizophrenia displaying inflammation. Molecular psychiatry 2019 (PMID 30214039) | Human microglia regional heterogeneity and phenotypes determined by multiplexed single-cell mass cytometry. Nature neuroscience 2019 (PMID 30559476) | A core transcriptional signature of human microglia: Derivation and utility in describing region-dependent alterations associated with Alzheimer's disease. Glia 2019 (PMID 30758077) | Transcriptional profiling of human microglia reveals grey-white matter heterogeneity and multiple sclerosis-associated changes. Nature communications 2019 (PMID 30867424) | Unique RNA signature of different lesion types in the brain white matter in progressive multiple sclerosis. Acta neuropathologica communications 2019 (PMID 31023379)
Tissue: Brain
Condition: normal

Marker genes (485):
- 2810422J05RIK: experiment (PMID 35105355)
- 4930556M19RIK: experiment (PMID 35105355)
- 5430435G22RIK: experiment (PMID 35105355)
- A1BG: experiment (PMID 35105355)
- ABI3: review (PMID 30758077)
- AC119211.1: experiment (PMID 35105355)
- AC134452.1: experiment (PMID 35105355)
- AC151602.1: experiment (PMID 35105355)
- AC154650.1: experiment (PMID 35105355)
- ACACA: experiment (PMID 35105355)
- ACD: experiment (PMID 35105355)
- ACTR3B: experiment (PMID 35105355)
- ADAM8: experiment (PMID 35105355)
- ADAMTS13 (ADAM metallopeptidase with thrombospondin type 1 motif 13): experiment (PMID 35105355)
- ADORA3: single-cell sequencing (PMID 29262845)
- ADRB2: single-cell sequencing (PMID 29262845)
- ADSS1: reported as ADSSL1; experiment (PMID 35105355)
- AIF1: experiment (PMID 32299492, 34388852); review (PMID 32643143, 34223696)
- AKR1A4: experiment (PMID 35105355)
- AL663027.1: experiment (PMID 35105355)
- AL928935.1: experiment (PMID 35105355)
- ALDOA (aldolase, fructose-bisphosphate A): experiment (PMID 35105355)
- ANK1: reported as ANK; experiment (PMID 35105355)
- ANKRD26P3: experiment (PMID 35105355)
- anti-Iba1: experiment (PMID 35262217)
- ANXA3: experiment (PMID 35105355)
- ANXA5: experiment (PMID 35105355)
- APBB1IP: experiment (PMID 34281603); review (PMID 30758077, 32976581)
- APBB2: experiment (PMID 35105355)
- APLP2: experiment (PMID 35105355)
- APOC4: experiment (PMID 35105355)
- APOE: experiment (PMID 34767070, 35105355)
- AQP6: experiment (PMID 35105355)
- ARHGDIB: review (PMID 30758077)
- ARRDC4: experiment (PMID 35105355)
- ARSA: experiment (PMID 35105355)
- ASAH1: experiment (PMID 35245443)
- ASPH: experiment (PMID 33008897)
- ASTN1: experiment (PMID 35105355)
- ATOH8: experiment (PMID 35105355)
- ATOX1: experiment (PMID 35105355)
- ATP1A3: experiment (PMID 35105355)
- ATP1B3: experiment (PMID 35105355)
- ATP6V0C: experiment (PMID 35105355)
- ATP6V0D2: experiment (PMID 35105355)
- AXL: experiment (PMID 35105355)
- B2M: experiment (PMID 35105355)
- BA1: experiment (PMID 32070434)
- BAIAP2L2: experiment (PMID 35105355)
- BAMBI: experiment (PMID 35105355)
- BCL2A1 (BCL2 related protein A1): single-cell sequencing (PMID 26060301)
- BCL2A1D: experiment (PMID 35105355)
- BHLHE40: experiment (PMID 35105355)
- BHLHE41: single-cell sequencing (PMID 29262845)
- BIN1: single-cell sequencing (PMID 29262845)
- C1QA: experiment (PMID 31693905, 32961131)
- C1QB: experiment (PMID 31768052, 32070434)
- C3: experiment (PMID 33207193)
- CADM1: experiment (PMID 35105355)
- CAPG: experiment (PMID 35105355)
- CBX6: experiment (PMID 35105355)
- CCK: experiment (PMID 35105355)
- CCL2: single-cell sequencing (PMID 26060301)
- CCL3: experiment (PMID 34390642, 35105355)
- CCL4: experiment (PMID 35105355); single-cell sequencing (PMID 26060301, 29262845)
- CCL6: experiment (PMID 35105355)
- Cd-68: review (PMID 34223696)
- CD14: single-cell sequencing (PMID 26060301)
- CD300LB: experiment (PMID 35105355)
- CD34: experiment (PMID 35105355)
- CD40: experiment (PMID 32577755)
- CD5 (CD5 molecule): experiment (PMID 35105355)
- CD52: experiment (PMID 35105355)
- CD63: experiment (PMID 35105355)
- CD63-PS: experiment (PMID 35105355)
- CD68: experiment (PMID 18825001, 34388852, 35105355, 35109872); review (PMID 30758077, 32643143)
- CD74 (CD74 molecule): experiment (PMID 31042697, 33207193, 33432193, 34019156, 35105355); review (PMID 34919646, 35236372)
- CD83 (CD83 molecule): experiment (PMID 35105355); single-cell sequencing (PMID 26060301)
- CD9: experiment (PMID 35105355)
- CECR2: experiment (PMID 35105355)
- CH25H: experiment (PMID 35105355)
- CHCHD5 (coiled-coil-helix-coiled-coil-helix domain containing 5): experiment (PMID 35105355)
- CHST2: experiment (PMID 35105355)
- CLDN15: experiment (PMID 35105355)
- CLEC7A: experiment (PMID 35105355)
- COLEC12: experiment (PMID 35105355)
- COPS9: reported as MYEOV2; experiment (PMID 35105355)
- COX4I1: experiment (PMID 35105355)
- COX6A1: experiment (PMID 35105355)
- COX6A2: experiment (PMID 35105355)
- COX8A: experiment (PMID 35105355)
- CPD: experiment (PMID 35105355)
- CREG1: experiment (PMID 35105355)
- CRLF2: experiment (PMID 35105355)
- CSF1: experiment (PMID 35105355)
- CSF1R: experiment (PMID 30867424, 31042697, 31768052, 32371549, 32961131, 33207193, 33609158, 34429139); review (PMID 30758077, 35236372); single-cell sequencing (PMID 26060301)
- CSF2RA: experiment (PMID 35105355)
- CST7: experiment (PMID 35105355)
- CSTB: experiment (PMID 35105355)
- CTBP1-AS: experiment (PMID 35105355)
- CTSA: experiment (PMID 35105355)
- CTSB: experiment (PMID 35105355)
- CTSD (cathepsin D): experiment (PMID 35105355)
- CTSE (cathepsin E): experiment (PMID 35105355)
- CTSL: experiment (PMID 35105355)
- CTSZ: experiment (PMID 35105355)
- CX3CR1: review (PMID 34223696)
- Cx3cr1-GFP: review (PMID 34223696)
- CXCL14: experiment (PMID 35105355)
- CXCL16: experiment (PMID 35105355)
- CXCR4: experiment (PMID 35105355)
- CYBB: experiment (PMID 33008897)
- DKK2: experiment (PMID 35105355)
- DLX6-AS1: experiment (PMID 35245443)
- DNAJB14: experiment (PMID 35105355)
- DNAJB4: experiment (PMID 35245443)
- DOCK8: experiment (PMID 33207193)
- DPP4: reported as CD26; review (PMID 31023379)
- DPP7: experiment (PMID 35105355)
- DPYD: experiment (PMID 35105355)
- DPYS: experiment (PMID 35105355)
- ECM1: experiment (PMID 35105355)
- EEF1A1 (eukaryotic translation elongation factor 1 alpha 1): experiment (PMID 35105355)
- EEF1B2: experiment (PMID 35105355)
- EGLN3: experiment (PMID 35105355)
- EMP2: experiment (PMID 35105355)
- EPHX1: experiment (PMID 35105355)
- ETL4: experiment (PMID 35105355)
- F4/80: review (PMID 34223696)
- FAABTP: review (PMID 34623511)
- FABP3: experiment (PMID 35105355)
- FABP5: experiment (PMID 35105355)
- FAM20C: experiment (PMID 35105355)
- FBRSL1: experiment (PMID 35105355)
- FCER1G: experiment (PMID 35105355); review (PMID 30758077)
- FCGR1A: reported as CD64; experiment (PMID 32961131); review (PMID 32643143)
- Fcrls: experiment (PMID 33840225); review (PMID 33789113, 34223696)
- FKBP5: experiment (PMID 35245443)
- FLT1: experiment (PMID 35105355)
- FOXP1: experiment (PMID 35105355)
- FTH1: experiment (PMID 35105355)
- FTL: experiment (PMID 35109872)
- FXYD6: experiment (PMID 35105355)
- GALK1: experiment (PMID 35105355)
- GAS2L1 (growth arrest specific 2 like 1): experiment (PMID 35105355)
- GAS2L3: experiment (PMID 35105355)
- GAS7: experiment (PMID 35105355)
- GBA1: experiment (PMID 35105355)
- GFAP: experiment (PMID 31249382)
- GLB1 (galactosidase beta 1): experiment (PMID 35105355)
- GLT1D1: experiment (PMID 35105355)
- GM10012: experiment (PMID 35105355)
- GM10059: experiment (PMID 35105355)
- GM10073: experiment (PMID 35105355)
- GM10076: experiment (PMID 35105355)
- GM10086: experiment (PMID 35105355)
- GM10116: experiment (PMID 35105355)
- GM10136: experiment (PMID 35105355)
- GM10154: experiment (PMID 35105355)
- GM10186: experiment (PMID 35105355)
- GM10269: experiment (PMID 35105355)
- GM10275: experiment (PMID 35105355)
- GM10288: experiment (PMID 35105355)
- GM10443: experiment (PMID 35105355)
- GM10925: experiment (PMID 35105355)
- GM11263: experiment (PMID 35105355)
- GM11361: experiment (PMID 35105355)
- GM11410: experiment (PMID 35105355)
- GM11428: experiment (PMID 35105355)
- GM11478: experiment (PMID 35105355)
- GM11741: experiment (PMID 35105355)
- GM11953: experiment (PMID 35105355)
- GM12005: experiment (PMID 35105355)
- GM12334: experiment (PMID 35105355)
- GM12630: experiment (PMID 35105355)
- GM13047: experiment (PMID 35105355)
- GM13048: experiment (PMID 35105355)
- GM13192: experiment (PMID 35105355)
- GM13196: experiment (PMID 35105355)
- GM13226: experiment (PMID 35105355)
- GM13340: experiment (PMID 35105355)
- GM13341: experiment (PMID 35105355)
- GM13408: experiment (PMID 35105355)
- GM13436: experiment (PMID 35105355)
- GM13456: experiment (PMID 35105355)
- GM13532: experiment (PMID 35105355)
- GM13570: experiment (PMID 35105355)
- GM13826: experiment (PMID 35105355)
- GM13841: experiment (PMID 35105355)
- GM13864: experiment (PMID 35105355)
- GM14303: experiment (PMID 35105355)
- GM14328: experiment (PMID 35105355)
- GM14456: experiment (PMID 35105355)
- GM15427: experiment (PMID 35105355)
- GM15430: experiment (PMID 35105355)
- GM15500: experiment (PMID 35105355)
- GM15590: experiment (PMID 35105355)
- GM15710: experiment (PMID 35105355)
- GM15772: experiment (PMID 35105355)
- GM15796: experiment (PMID 35105355)
- GM16238: experiment (PMID 35105355)
- GM16247: experiment (PMID 35105355)
- GM1673: experiment (PMID 35105355)
- GM17682: experiment (PMID 35105355)
- GM2000: experiment (PMID 35105355)
- GM2574: experiment (PMID 35105355)
- GM2A: experiment (PMID 35105355)
- GM3511: experiment (PMID 35105355)
- GM4149: experiment (PMID 35105355)
- GM4604: experiment (PMID 35105355)
- GM5054: experiment (PMID 35105355)
- GM5239: experiment (PMID 35105355)
- GM5244: experiment (PMID 35105355)
- GM5559: experiment (PMID 35105355)
- GM5805: experiment (PMID 35105355)
- GM5963: experiment (PMID 35105355)
- GM6030: experiment (PMID 35105355)
- GM6136: experiment (PMID 35105355)
- GM6166: experiment (PMID 35105355)
- GM6202: experiment (PMID 35105355)
- GM6286: experiment (PMID 35105355)
- GM6316: experiment (PMID 35105355)
- GM6863: experiment (PMID 35105355)
- GM7331: experiment (PMID 35105355)
- GM7363: experiment (PMID 35105355)
- GM8129: experiment (PMID 35105355)
- GM8730: experiment (PMID 35105355)
- GM8759: experiment (PMID 35105355)
- GM9000: experiment (PMID 35105355)
- GM9294: experiment (PMID 35105355)
- GM9493: experiment (PMID 35105355)
- GM9843: experiment (PMID 35105355)
- GNAS: experiment (PMID 35105355)
- GPNMB: experiment (PMID 35105355)
- GPR183: single-cell sequencing (PMID 26060301)
- GPR65: experiment (PMID 35105355)
- GPR84: experiment (PMID 35105355)
- GRIA2: experiment (PMID 35105355)
- GRN: experiment (PMID 35105355)
- GSTM5: experiment (PMID 35105355)
- GTSE1: experiment (PMID 35245443)
- GUSB: experiment (PMID 35105355)
- GYPC: experiment (PMID 35105355)
- H2-D1: experiment (PMID 35105355)
- H2-K1: experiment (PMID 35105355)
- H2BP1: reported as HIST2H2BA; experiment (PMID 35105355)
- HCAR2: reported as NIACR1; experiment (PMID 35105355)
- HEXA: experiment (PMID 35105355)
- HIF1A: experiment (PMID 35105355)
- HLA: experiment (PMID 31368890)
- HLA-B: experiment (PMID 32070434)
- HLA-DR: experiment (PMID 34388852); review (PMID 32643143)
- HLA-DRA: experiment (PMID 31768052); single-cell sequencing (PMID 26060301)
- HLA-DRB1: experiment (PMID 35245443)
- HPSE: experiment (PMID 35105355)
- Iba-1: experiment (PMID 32469469)
- IFI27L2B: experiment (PMID 35105355)
- IFI44: experiment (PMID 35105355)
- IFNGR1: experiment (PMID 35245443)
- IGF1: experiment (PMID 35105355)
- IGSF10: experiment (PMID 35105355)
- IL15: experiment (PMID 35105355)
- IL18BP: experiment (PMID 35105355)
- IL4I1 (interleukin 4 induced 1): experiment (PMID 35105355)
- INF2 (inverted formin 2): experiment (PMID 35105355)
- IRF8: experiment (PMID 35090578)
- ISL1: experiment (PMID 35245443)
- ITGAM: review (PMID 34223696)
- ITGAX: experiment (PMID 35105355)
- KCNJ2 (potassium inwardly rectifying channel subfamily J member 2): experiment (PMID 35105355)
- KCNJ5: experiment (PMID 35105355)
- KCNMA1: experiment (PMID 35105355)
- KIF1A: experiment (PMID 35105355)
- KLF2: single-cell sequencing (PMID 29262845)
- LAPTM5 (lysosomal protein transmembrane 5): experiment (PMID 31693905); single-cell sequencing (PMID 26060301)
- LDHA: experiment (PMID 35105355)
- LGALS1: experiment (PMID 35245443)
- LGALS3BP: experiment (PMID 35105355)
- LGI2: experiment (PMID 35105355)
- LHX1: experiment (PMID 35245443)
- LILRB4: experiment (PMID 35105355)
- LOC100133445: experiment (PMID 35105355)
- LOC100507639: experiment (PMID 35105355)
- LOC102724549: experiment (PMID 35105355)
- LOC102724661: experiment (PMID 35105355)
- LOC1027255328: experiment (PMID 35105355)
- LOX: experiment (PMID 35105355)
- LPL: experiment (PMID 35105355)
- LRPAP1: experiment (PMID 35105355)
- LSR: experiment (PMID 35105355)
- LYZ1: experiment (PMID 35105355)
- LYZ2: experiment (PMID 35105355)
- MAFF: experiment (PMID 35105355)
- MAMDC2: experiment (PMID 35105355)
- MARCKS (myristoylated alanine rich protein kinase C substrate): experiment (PMID 32371549)
- MCM5: experiment (PMID 35245443)
- MEIS1: experiment (PMID 35105355)
- MHC2: experiment (PMID 35109872)
- MIF (macrophage migration inhibitory factor): experiment (PMID 35105355)
- MIR682: experiment (PMID 35105355)
- MMU-MIR-703: experiment (PMID 35105355)
- MOBP: review (PMID 34919646)
- MOV10L1: experiment (PMID 35105355)
- MPEG1: experiment (PMID 35105355)
- MS4A6A: experiment (PMID 34767070)
- MSR-A: review (PMID 32643143)
- MYO1E (myosin IE): experiment (PMID 35105355)
- MYO5A: experiment (PMID 35105355)
- NAV3: single-cell sequencing (PMID 29262845)
- NCEH1: experiment (PMID 35105355)
- NDUFA1: experiment (PMID 35105355)
- NDUFA6: experiment (PMID 35105355)
- NEUROD2: experiment (PMID 35245443)
- NEXN: experiment (PMID 35105355)
- NIN: experiment (PMID 35105355)
- NOS2: reported as INOS; experiment (PMID 32577755)
- NPC2: experiment (PMID 35105355)
- NRP1: experiment (PMID 35105355)
- OLFML3: experiment (PMID 31792468); review (PMID 33789113)
- P2RY12 (purinergic receptor P2Y12): experiment (PMID 31792468); review (PMID 33789113, 34223696)
- P2RY13: experiment (PMID 32371549)
- PABPC1: experiment (PMID 35105355)
- PAX6: experiment (PMID 35245443)
- PDCD1: experiment (PMID 35105355)
- PDCD6IPP2 (PDCD6IP pseudogene 2): experiment (PMID 35105355)
- PEA15A: experiment (PMID 35105355)
- PEBP1: experiment (PMID 35105355)
- PERP: experiment (PMID 35105355)
- PGAM1: experiment (PMID 35105355)
- PGK1: experiment (PMID 35105355)
- PHETA1: reported as FAM109A; experiment (PMID 35105355)
- PILRA: experiment (PMID 34767070)
- PKM: reported as PKM2; experiment (PMID 35105355)
- PLAUR: experiment (PMID 35105355)
- PLBD2: experiment (PMID 35105355)
- PLD3: experiment (PMID 35105355)
- PLEKHH2: experiment (PMID 35105355)
- PLIN2: experiment (PMID 35105355)
- PLXNC1 (plexin C1): experiment (PMID 35105355)
- PRDX1 (peroxiredoxin 1): experiment (PMID 35105355)
- PSAT1: experiment (PMID 35105355)
- PSTPIP1: experiment (PMID 35105355)
- PTCHD1: experiment (PMID 35105355)
- PTPRC (protein tyrosine phosphatase receptor type C): reported as CD45; experiment (PMID 30559476, 32961131, 33207193, 34429139); review (PMID 30758077)
- PTPRG: experiment (PMID 35105355)
- PTPRZ1: experiment (PMID 35105355)
- PTTG1: experiment (PMID 35245443)
- RAMP1: experiment (PMID 35105355)
- RFTN1: experiment (PMID 35105355)
- RFX2: experiment (PMID 35105355)
- RHOB: single-cell sequencing (PMID 29262845)
- RIMS2: experiment (PMID 35105355)
- RPL10A: experiment (PMID 35105355)
- RPL10A-PS1: experiment (PMID 35105355)
- RPL11: experiment (PMID 35105355)
- RPL12: experiment (PMID 35105355)
- RPL13: experiment (PMID 35105355)
- RPL13A: experiment (PMID 35105355)
- RPL14: experiment (PMID 35105355)
- RPL14-PS1: experiment (PMID 35105355)
- RPL18-PS1: experiment (PMID 35105355)
- RPL18A: experiment (PMID 35105355)
- RPL22: experiment (PMID 35105355)
- RPL23: experiment (PMID 35105355)
- RPL27A: experiment (PMID 35105355)
- RPL3: experiment (PMID 35105355)
- RPL32: experiment (PMID 35105355)
- RPL35: experiment (PMID 35105355)
- RPL35A: experiment (PMID 35105355)
- RPL36A-PS1: experiment (PMID 35105355)
- RPL37: experiment (PMID 35105355)
- RPL37A: experiment (PMID 35105355)
- RPL38: experiment (PMID 35105355)
- RPL38-PS2: experiment (PMID 35105355)
- RPL39: experiment (PMID 35105355)
- RPL5 (ribosomal protein L5): experiment (PMID 35105355)
- RPL5-PS1: experiment (PMID 35105355)
- RPL6: experiment (PMID 35105355)
- RPL7: experiment (PMID 35105355)
- RPL9-PS6: experiment (PMID 35105355)
- RPLP0: experiment (PMID 35105355)
- RPLP1: experiment (PMID 35105355)
- RPLP2: experiment (PMID 35105355)
- RPLP2-PS1: experiment (PMID 35105355)
- RPS10: experiment (PMID 35105355)
- RPS10-PS1: experiment (PMID 35105355)
- RPS12: experiment (PMID 35105355)
- RPS13-PS1: experiment (PMID 35105355)
- RPS14: experiment (PMID 35105355)
- RPS15: experiment (PMID 35105355)
- RPS15A: experiment (PMID 35105355)
- RPS16: experiment (PMID 35105355)
- RPS18: experiment (PMID 35105355)
- RPS19: experiment (PMID 35105355)
- RPS19-PS11: experiment (PMID 35105355)
- RPS19-PS3: experiment (PMID 35105355)
- RPS19-PS7: experiment (PMID 35105355)
- RPS2: experiment (PMID 35105355)
- RPS20 (ribosomal protein S20): experiment (PMID 35105355)
- RPS21: experiment (PMID 35105355)
- RPS24: experiment (PMID 35105355)
- RPS24-PS2: experiment (PMID 35105355)
- RPS24-PS3: experiment (PMID 35105355)
- RPS25: experiment (PMID 35105355)
- RPS26: experiment (PMID 35105355)
- RPS27A: experiment (PMID 35105355)
- RPS28: experiment (PMID 35105355)
- RPS3: experiment (PMID 35105355)
- RPS3A: experiment (PMID 35105355)
- RPS4X: experiment (PMID 35105355)
- RPS5: experiment (PMID 35105355)
- RPS9: experiment (PMID 35105355)
- RPSA: experiment (PMID 35105355)
- RPSA-PS10: experiment (PMID 35105355)
- RPSA-PS4: experiment (PMID 35105355)
- RUNX3: experiment (PMID 35105355)
- S100A4: experiment (PMID 35105355)
- SALL1 (spalt like transcription factor 1): experiment (PMID 31792468, 33840225)
- SCD5: reported as SCD2; experiment (PMID 35105355)
- SCPEP1: experiment (PMID 35105355)
- SDF2L1: experiment (PMID 35105355)
- SDF4: experiment (PMID 35105355)
- SECTM1 (secreted and transmembrane 1): experiment (PMID 35105355)
- SELENBP1: experiment (PMID 35105355)
- SERPINE2: experiment (PMID 35105355)
- SERPINF1: experiment (PMID 35105355)
- SH3PXD2B: experiment (PMID 35105355)
- SIGLEC8: single-cell sequencing (PMID 29262845)
- Siglech: review (PMID 33789113)
- SLAMF9: experiment (PMID 35105355)
- SLC11A1: experiment (PMID 35105355)
- SLC1A3: single-cell sequencing (PMID 29262845)
- SLC2A5: experiment (PMID 32371549)
- SLC38A7: experiment (PMID 35105355)
- SMAD7: experiment (PMID 35105355)
- SMIM3 (small integral membrane protein 3): experiment (PMID 35105355)
- SPARC: review (PMID 33789113)
- SPI1: reported as PU.1; experiment (PMID 34459315)
- SPP1: experiment (PMID 35105355)
- SPRY1: single-cell sequencing (PMID 29262845)
- SSR4: experiment (PMID 35105355)
- ST14: experiment (PMID 35105355)
- STAB1: experiment (PMID 33008897)
- STEAP3: experiment (PMID 35105355)
- SULF2: experiment (PMID 35105355)
- SYNDIG1L: reported as TMEM90A; experiment (PMID 35105355)
- SYNGR1: experiment (PMID 35105355)
- TAL1: single-cell sequencing (PMID 29262845)
- TCAP: experiment (PMID 35105355)
- TCF7L2: experiment (PMID 35245443)
- TENT5C: reported as FAM46C; experiment (PMID 35105355)
- TGFBI: experiment (PMID 35105355)
- TIMP2: experiment (PMID 35105355)
- TLN2: experiment (PMID 35105355)
- TLR2: experiment (PMID 35105355)
- TM9SF1: experiment (PMID 35105355)
- TMED3: experiment (PMID 35105355)
- TMEM119: experiment (PMID 31792468, 33840225, 35090578); review (PMID 33789113, 34223696)
- TMEM163: experiment (PMID 35105355)
- TNFRSF21: experiment (PMID 35105355)
- TNFSF8: experiment (PMID 35105355)
- TOX2 (TOX high mobility group box family member 2): experiment (PMID 35105355)
- TPD52: experiment (PMID 35105355)
- TPI1: experiment (PMID 35105355)
- TPT1: experiment (PMID 35105355)
- TREM2: experiment (PMID 34563398, 35105355)
- TSHZ3: experiment (PMID 35105355)
- TSPO: experiment (PMID 34609758, 35105355, 35109872)
- TTYH1: experiment (PMID 35245443)
- TTYH3: experiment (PMID 35105355)
- TYROBP: experiment (PMID 35105355)
- ULK3: experiment (PMID 35105355)
- USP12: experiment (PMID 35105355)
- VAT1: experiment (PMID 35105355)
- VCAN: review (PMID 34919646)
- VENTX: experiment (PMID 35105355)
- VPS13C: experiment (PMID 35105355)
- XBP1: experiment (PMID 35245443)
- ZBTB8B: experiment (PMID 35105355)
- ZFP618: experiment (PMID 35105355)
- ZNF532: experiment (PMID 35105355)
- ZNF662: experiment (PMID 35105355)
- ZNF696: experiment (PMID 35105355)
- ZNF703: experiment (PMID 35105355)
- ZNF843: experiment (PMID 35105355)
